CTP metabolic process (GO:0046036)
Homo sapiens, miEAA, GO Annotations indirect mature

microRNAs (68):
hsa-miR-6513-3p hsa-miR-6790-3p hsa-miR-30a-3p hsa-miR-106b-5p hsa-miR-302e hsa-miR-548e-3p hsa-miR-520e-3p hsa-miR-378a-5p hsa-miR-526b-3p hsa-miR-7107-5p hsa-miR-4707-3p hsa-miR-93-5p hsa-miR-520a-3p hsa-miR-335-5p hsa-miR-520d-3p hsa-miR-5690 hsa-miR-548az-3p hsa-miR-122-5p hsa-miR-150-5p hsa-miR-595 hsa-miR-323a-5p hsa-miR-6778-3p hsa-miR-4456 hsa-miR-3126-5p hsa-miR-20a-5p
hsa-miR-30e-3p hsa-let-7b-5p hsa-miR-433-3p hsa-miR-3649 hsa-miR-644a hsa-miR-548f-3p hsa-miR-582-3p hsa-miR-520h hsa-miR-302d-3p hsa-miR-3688-5p hsa-miR-373-3p hsa-miR-583 hsa-miR-6873-5p hsa-miR-30d-3p hsa-miR-335-3p hsa-miR-6821-3p hsa-miR-3135b hsa-miR-1976 hsa-miR-222-5p hsa-miR-302a-3p hsa-miR-4454 hsa-miR-876-3p hsa-miR-186-3p hsa-miR-548ar-3p hsa-miR-1207-3p
hsa-miR-17-5p hsa-miR-519d-3p hsa-miR-6787-3p hsa-miR-520b-3p hsa-miR-6081 hsa-miR-891a-3p hsa-miR-6800-3p hsa-miR-520c-3p hsa-miR-302c-3p hsa-miR-302b-3p hsa-miR-548a-3p hsa-miR-484 hsa-miR-106a-5p hsa-miR-6875-5p hsa-miR-1234-3p hsa-miR-372-3p hsa-miR-20b-5p hsa-miR-520g-3p
